mucus layer
Homo sapiens, Harmonizome dataset GO Cellular Component Annotations 2015

An extracellular region part that consists of a protective layer of mucus secreted by epithelial cells lining tubular organs of the body such as the colon or secreted into fluids such as saliva. Mucus is a viscous slimy secretion consisting of mucins (i.e. highly glycosylated mucin proteins) and various inorganic salts dissolved in water, with suspended epithelial cells and leukocytes. (Gene Ontology, GO_0070701)

Link: http://amigo.geneontology.org/amigo/term/GO:0070701
Set type: cellular component

Genes (1):
- MUC2 (mucin 2, oligomeric mucus/gel-forming)
